microRNA set: SATB2
Species: Homo sapiens
Database: miEAA, miRTarBase mature

microRNAs (75):
hsa-miR-211-5p, hsa-miR-548ah-5p, hsa-miR-373-3p, hsa-miR-519b-3p, hsa-miR-1468-5p, hsa-miR-301b-3p, hsa-miR-219a-5p, hsa-miR-548an, hsa-miR-519c-3p, hsa-miR-320a-3p, hsa-miR-3609, hsa-miR-302b-3p, hsa-miR-4493, hsa-miR-3916, hsa-miR-671-5p, hsa-miR-31-5p, hsa-miR-520b-3p, hsa-miR-186-3p, hsa-miR-320b, hsa-miR-6126, hsa-miR-7150, hsa-miR-5680, hsa-miR-205-5p, hsa-miR-3714, hsa-miR-1910-3p,
hsa-miR-302a-3p, hsa-miR-6766-3p, hsa-miR-6733-3p, hsa-miR-218-5p, hsa-miR-4782-3p, hsa-miR-6511a-5p, hsa-miR-449a, hsa-miR-34c-5p, hsa-miR-508-3p, hsa-miR-3666, hsa-miR-6859-5p, hsa-miR-2115-3p, hsa-miR-3177-5p, hsa-miR-6499-3p, hsa-miR-203a-3p, hsa-miR-505-5p, hsa-miR-130b-3p, hsa-miR-192-5p, hsa-miR-130a-3p, hsa-miR-301a-3p, hsa-miR-33a-5p, hsa-miR-182-5p, hsa-miR-519a-3p, hsa-miR-5007-5p, hsa-miR-302d-3p,
hsa-miR-34a-5p, hsa-miR-302c-3p, hsa-miR-4708-3p, hsa-miR-149-5p, hsa-miR-4445-5p, hsa-miR-520a-3p, hsa-miR-520d-3p, hsa-miR-449b-5p, hsa-miR-3185, hsa-miR-4295, hsa-miR-599, hsa-miR-605-3p, hsa-miR-5197-3p, hsa-miR-4696, hsa-miR-548au-3p, hsa-miR-520g-3p, hsa-miR-520h, hsa-miR-3125, hsa-miR-454-3p, hsa-miR-520c-3p, hsa-miR-6837-3p, hsa-miR-302e, hsa-miR-520e-3p, hsa-miR-1976, hsa-miR-372-3p
